cytosolic small ribosomal subunit (GO:0022627)
Caenorhabditis elegans, WormEnrichr library Coexpression Predicted GO Cellular Component 2018

Set type: genes predicted for the term from their co-expression with genes already linked to it

Genes (116):
abcf-3, asg-2, bcat-1, bckd-1B, C16A3.5, C53H9.2, cct-3, cct-7, cox-15, cyc-2.1, cyn-1, cyn-3, daf-31, dap-3, ech-7, eif-3.H, etfb-1, gta-1, haf-4, ife-1, ivd-1, K02D10.1, kat-1, lon-1, mars-1,
mdh-1, mpk-2, mrpl-22, mrpl-38, mrps-12, mrps-15, mrps-18B, mtrf-1L, ndab-1, ndua-7, nduf-6, ndus-8, nduv-2, oxa-1, pas-7, prel-3, pyp-1, R119.3, rack-1, romo-1, rpl-10a, rpl-10L, rpl-11.1, rpl-11.2, rpl-13,
rpl-13A, rpl-14, rpl-15, rpl-17, rpl-18, rpl-18A, rpl-19, rpl-21, rpl-22, rpl-23, rpl-23A.1, rpl-23A.2, rpl-24, rpl-26, rpl-27, rpl-27A, rpl-28, rpl-29, rpl-3, rpl-30, rpl-31, rpl-32, rpl-34, rpl-35, rpl-36,
rpl-36A, rpl-38, rpl-4, rpl-5, rpl-6, rpl-7, rpl-7A, rpl-8, rpl-9, rplp-0, rplp-1, rps-10, rps-11, rps-13, rps-14, rps-15, rps-15A, rps-16, rps-18, rps-19, rps-2, rps-20, rps-23, rps-26, rps-27,
rps-27A, rps-3, rps-3A, rps-4, rps-5, rps-7, rps-8, rps-9, rpsa-1, taco-1, tba-4, timm-23, tpi-1, ubq-2, Y53G8AR.8, zip-3
